MP_INCREASED_MITOTIC_INDEX
Mus musculus, MSigDB 2026.2.Mm, Mammalian Phenotype Ontology

increased number of cells in G2/M phase

Exact source: MP:0004760

Members (12):
Aurka, B4galt1, Ccp110, Ednrb, Gcn1, Hnrnpa3, Kat8, Mad2l1bp, Mre11a, Nusap1, Pax3, Sirt1
